# precatalytic spliceosome

Organism: Homo sapiens
Source: Harmonizome dataset GO Cellular Component Annotations 2023
Set type: cellular component
Association: gene-cellular component associations from curated gene annotations
Measurement: association by literature curation

A spliceosomal complex that is formed by the recruitment of a preassembled U5-containing tri-snRNP to the prespliceosome. Although all 5 snRNPs are present, the precatalytic spliceosome is catalytically inactive. The precatalytic spliceosome includes many proteins in addition to those found in the associated snRNPs. (Gene Ontology, GO_0071011)

Genes (53):
- PRPF38B (pre-mRNA processing factor 38B)
- CWC22 (CWC22 spliceosome associated protein)
- SF3B3 (splicing factor 3b subunit 3)
- LSM2 (LSM2 homolog, U6 small nuclear RNA and mRNA degradation associated)
- SF3A1 (splicing factor 3a subunit 1)
- PRPF31 (pre-mRNA processing factor 31)
- LSM5 (LSM5 homolog, U6 small nuclear RNA and mRNA degradation associated)
- DHX16 (DEAH-box helicase 16)
- SNRPGP15 (small nuclear ribonucleoprotein polypeptide G pseudogene 15)
- PRPF8 (pre-mRNA processing factor 8)
- SNRNP200 (small nuclear ribonucleoprotein U5 subunit 200)
- WBP4 (WW domain binding protein 4)
- SNRPG (small nuclear ribonucleoprotein polypeptide G)
- MFAP1 (microfibril associated protein 1)
- BUD13 (BUD13 spliceosome associated protein)
- ZMAT2 (zinc finger matrin-type 2)
- SF3A3 (splicing factor 3a subunit 3)
- MAGOHB (mago homolog B, exon junction complex subunit)
- LSM8 (LSM8 homolog, U6 small nuclear RNA associated)
- PRPF6 (pre-mRNA processing factor 6)
- SNU13 (small nuclear ribonucleoprotein 13)
- LSM3 (LSM3 homolog, U6 small nuclear RNA and mRNA degradation associated)
- CWC27 (CWC27 spliceosome associated cyclophilin)
- SNRPB (small nuclear ribonucleoprotein polypeptides B and B1)
- SF3B2 (splicing factor 3b subunit 2)
- PHF5A (PHD finger protein 5A)
- SF3B4 (splicing factor 3b subunit 4)
- SNRPD3 (small nuclear ribonucleoprotein D3 polypeptide)
- EFTUD2 (elongation factor Tu GTP binding domain containing 2)
- LSM6 (LSM6 homolog, U6 small nuclear RNA and mRNA degradation associated)
- IK (IK cytokine)
- PRPF4 (pre-mRNA splicing tri-snRNP complex factor PRPF4)
- PRPF3 (pre-mRNA processing factor 3)
- SNRPF (small nuclear ribonucleoprotein polypeptide F)
- SF3B6 (splicing factor 3b subunit 6)
- LSM4 (LSM4 homolog, U6 small nuclear RNA and mRNA degradation associated)
- SF3B1 (splicing factor 3b subunit 1)
- SNRPB2 (small nuclear ribonucleoprotein polypeptide B2)
- SART1 (spliceosome associated factor 1, recruiter of U4/U6.U5 tri-snRNP)
- PRPF38A (pre-mRNA processing factor 38A)
- SNRPE (small nuclear ribonucleoprotein polypeptide E)
- SRRM2 (serine/arginine repetitive matrix 2)
- RBMX2 (RNA binding motif protein X-linked 2)
- SMU1 (SMU1 DNA replication regulator and spliceosomal factor)
- TXNL4A (thioredoxin like 4A)
- SNIP1 (Smad nuclear interacting protein 1)
- SF3B5 (splicing factor 3b subunit 5)
- SNRPD2 (small nuclear ribonucleoprotein D2 polypeptide)
- SNRPD1 (small nuclear ribonucleoprotein D1 polypeptide)
- RNF113A (ring finger protein 113A)
- SF3A2 (splicing factor 3a subunit 2)
- LSM7 (LSM7 homolog, U6 small nuclear RNA and mRNA degradation associated)
- SNRPA1 (small nuclear ribonucleoprotein polypeptide A')

Link: http://amigo.geneontology.org/amigo/term/GO:0071011
